Organism: Mus musculus
Source: miEAA, GO Annotations indirect mature

microRNAs (20):
mmu-miR-126a-5p, mmu-miR-17-5p, mmu-miR-185-5p, mmu-miR-1912-3p, mmu-miR-200a-3p, mmu-miR-203-5p, mmu-miR-210-3p, mmu-miR-324-3p, mmu-miR-344d-3p, mmu-miR-344e-3p, mmu-miR-410-3p, mmu-miR-425-5p, mmu-miR-434-3p, mmu-miR-503-5p, mmu-miR-669a-3-3p, mmu-miR-669a-3p, mmu-miR-669o-3p, mmu-miR-680, mmu-miR-690, mmu-miR-9-5p

microRNA set: positive regulation of epithelial cell proliferation involved in prostate gland development (GO:0060769)
